Gene list: regulation of endodeoxyribonuclease activity
Species: Homo sapiens
Database: Harmonizome dataset GO Biological Process Annotations 2023
Description: Any process that modulates the frequency, rate or extent of endodeoxyribonuclease activity, the hydrolysis of ester linkages within deoxyribonucleic acid by creating internal breaks. (Gene Ontology, GO_0032071)
Link: http://amigo.geneontology.org/amigo/term/GO_0032071
Set type: biological process
Association: gene-biological process associations from curated gene annotations
Measurement: association by literature curation

Genes (8):
- AKT1 (AKT serine/threonine kinase 1)
- DDX11 (DEAD/H-box helicase 11)
- GZMA (granzyme A)
- HMGB1 (high mobility group box 1)
- NPM1 (nucleophosmin 1)
- PRKCD (protein kinase C delta)
- RPS3 (ribosomal protein S3)
- SIRT1 (sirtuin 1)
